chromosome 3q29 microdeletion syndrome
Mus musculus, Alliance of Genome Resources disease annotations

A chromosomal deletion syndrome that has material basis in deletion of the chromosome 3q29 region.

Identifier: DOID:0060419
Synonyms: 3q29 recurrent deletion; 3q subtelomere deletion syndrome; 3qter deletion; microdeletion 3q29 syndrome
Parent terms: is a chromosomal deletion syndrome; is a intellectual disability; is a Developmental Disabilities
Evidence codes: IEA electronic annotation

Associated genes (20):
- Meltf (melanotransferrin): implicated via orthology, IEA based on Tsf2 (Dme)
- Rdh1 (retinol dehydrogenase 1 (all trans)): implicated via orthology, IEA based on CG8888 (Dme)
- Dlg4 (discs large MAGUK scaffold protein 4): implicated via orthology, IEA based on dlg1 (Dme)
- Rdh16f2 (RDH16 family member 2): implicated via orthology, IEA based on CG8888 (Dme)
- Rdh19 (retinol dehydrogenase 19): implicated via orthology, IEA based on CG8888 (Dme)
- Sdr9c7 (4short chain dehydrogenase/reductase family 9C, member 7): implicated via orthology, IEA based on CG8888 (Dme)
- Rdh7 (retinol dehydrogenase 7): implicated via orthology, IEA based on CG8888 (Dme)
- Fbxo45 (F-box protein 45): implicated via orthology, IEA based on Fsn (Dme)
- Dlg1 (discs large MAGUK scaffold protein 1): implicated via orthology, IEA based on dlg1 (Dme)
- Hsd17b6 (hydroxysteroid (17-beta) dehydrogenase 6): implicated via orthology, IEA based on CG8888 (Dme)
- Trf (transferrin): implicated via orthology, IEA based on Tsf2 (Dme)
- Rdh9 (retinol dehydrogenase 9): implicated via orthology, IEA based on CG8888 (Dme)
- Ncbp2 (nuclear cap binding protein subunit 2): implicated via orthology, IEA based on Cbp20 (Dme)
- Slc51a (solute carrier family 51, alpha subunit): implicated via orthology, IEA based on CG6836 (Dme)
- Rdh16 (retinol dehydrogenase 16): implicated via orthology, IEA based on CG8888 (Dme)
- Dlg3 (discs large MAGUK scaffold protein 3): implicated via orthology, IEA based on dlg1 (Dme)
- Ltf (lactotransferrin): implicated via orthology, IEA based on Tsf2 (Dme)
- Bdh1 (3-hydroxybutyrate dehydrogenase, type 1): implicated via orthology, IEA based on CG8888 (Dme)
- Inhca (inhibitor of carbonic anhydrase): implicated via orthology, IEA based on Tsf2 (Dme)
- Dlg2 (discs large MAGUK scaffold protein 2): implicated via orthology, IEA based on dlg1 (Dme)
